UV-sensitive syndrome
Homo sapiens, Orphanet rare diseases and associated genes

A rare photodermatosis characterized by cutaneous photosensitivity and slight dyspigmentation, without an increased risk of developing skin tumors. Telangiectasia may also be observed, but no other clinical abnormalities. Patients present in infancy or childhood, mode of inheritance is autosomal recessive.

Identifier: ORPHA:178338
Parent terms: is a Genetic photodermatosis; is a Rare photodermatosis

Associated genes (3):
- UVSSA (UV stimulated scaffold protein A): disease-causing germline mutation(s), PMID:22466610 PMID:22466611 PMID:22466612
- ERCC8 (ERCC excision repair 8, CSA ubiquitin ligase complex subunit): disease-causing germline mutation(s), PMID:19329487
- ERCC6 (ERCC excision repair 6, chromatin remodeling factor): disease-causing germline mutation(s), PMID:15486090
